# deadenylation-independent decapping of nuclear-transcribed mRNA

Organism: Saccharomyces cerevisiae S288C
Source: Gene Ontology annotations
Aspect: biological process
Evidence codes: IBA biological aspect of ancestor; IDA direct assay; IMP mutant phenotype

Cleavage of the 5'-cap of a nuclear-transcribed mRNA that is independent of poly(A) tail shortening.

Genes annotated directly (7):
- RAI1 (decapping nuclease): involved in, IDA PMID:20802481
- DCP2 (decapping enzyme complex catalytic subunit): involved in, IMP PMID:15225544
- NOT5 (CCR4-NOT core subunit NOT5): involved in, IMP PMID:15706350
- CDC36 (CCR4-NOT core subunit CDC36): involved in, IMP PMID:15706350
- DCP1 (Dcp1p): involved in, IBA
- EDC3 (Edc3p): involved in, IMP PMID:15225544; IBA
- MOT2 (CCR4-NOT core ubiquitin-protein ligase subunit MOT2): involved in, IMP PMID:15706350; IBA

Identifier: GO:0031087
Synonyms: deadenylylation-independent decapping
Parent terms: is a mRNA methylguanosine-cap decapping; part of nuclear-transcribed mRNA catabolic process, deadenylation-independent decay
